# tarsal depressor muscle motor neuron

Organism: Drosophila melanogaster
Source: Alliance of Genome Resources curated wild-type expression

Any motor neuron (FBbt:00005123) that sends synaptic output to some tarsal depressor muscle cell (FBbt:00003323).

Genes expressed here (1):
- DIP-alpha (Dpr-interacting protein alpha): (pharate adult stage P12, in situ reporter) PMID:30714901; (adult stage, in situ reporter) PMID:30714901; 16 more

Identifier: FBbt:00053137
Parent terms: is a leg muscle motor neuron
